GO term: retrograde neuronal dense core vesicle transport
Species: Drosophila melanogaster
Database: Gene Ontology annotations
Description: The directed movement of neuronal dense core vesicles along axonal microtubules towards the cell body.
Identifier: GO:1990049
Synonyms: retrograde dense core granule trafficking; retrograde dense core granule transport
Parent terms: is a retrograde axonal transport; is a vesicle transport along microtubule; is a dense core granule cytoskeletal transport
Aspect: biological process
Evidence codes: IBA biological aspect of ancestor; IGI genetic interaction; IMP mutant phenotype

Genes annotated directly (2):
- unc-104 (uncoordinated-104): involved in, IBA
- DCTN1-p150 (Dynactin 1, p150 subunit): involved in, IMP PMID:22542187; IGI with TBPH PMID:28625517
